Factor: HNRNPL (heterogeneous nuclear ribonucleoprotein L) (part 5 of 5)
Species: Homo sapiens
Database: GTRD 20.06
Method: at least one ChIP-seq meta-cluster of the factor in the promoter, -1000 to +100 bp from the transcription start site

Bound genes, continued:
SEPTIN10, SEPTIN11, SEPTIN2, SEPTIN4, SEPTIN5, SEPTIN7, SEPTIN7-DT, SEPTIN7P13, SEPTIN7P2, SEPTIN7P9, SEPTIN8, SEPTIN9, SERAC1, SERBP1, SERF2, SERGEF, SERHL2, SERINC2, SERINC5, SERP1, SERPINA1, SERPINA11, SERPINA12, SERPINA13P, SERPINA5,
SERPINA6, SERPINB1, SERPINB6, SERPINB8, SERPINB9, SERPINE1, SERPINE2, SERPINF1, SERPINF2, SERPINH1, SERPINI1, SERTAD2, SERTAD3, SERTAD3-AS1, SESN1, SESN2, SESTD1, SET, SETBP1, SETBP1-DT, SETD1A, SETD1B, SETD2, SETD4, SETD5,
SETD6, SETD9, SETDB1, SETDB2, SETMAR, SETX, SEZ6L2, SF1, SF3A1, SF3A2, SF3A3, SF3B2, SF3B3, SF3B4, SF3B5, SF3B6, SFI1, SFMBT1, SFPQ, SFRP5, SFSWAP, SFT2D1, SFT2D2, SFT2D3, SFTPB,
SFTPC, SFXN1, SFXN2, SFXN3, SFXN4, SFXN5, SGCA, SGCE, SGF29, SGK1, SGK2, SGK3, SGMS1, SGMS2, SGO1, SGO2, SGPL1, SGPP1, SGSH, SGSM1, SGSM2, SH2B1, SH2B2, SH2B3, SH2D3C,
SH2D4A, SH2D5, SH2D6, SH2D7, SH3BGR, SH3BGRL2, SH3BGRL3, SH3BP1, SH3BP2, SH3BP4, SH3BP5, SH3BP5L, SH3D19, SH3GL1, SH3GLB1, SH3GLB2, SH3KBP1, SH3RF1, SH3RF2, SH3TC1, SH3TC2, SH3TC2-DT, SH3YL1, SHANK1, SHANK2,
SHARPIN, SHB, SHBG, SHC1, SHC2, SHCBP1, SHF, SHFL, SHH, SHISA4, SHISA5, SHISA7, SHKBP1, SHLD1, SHLD2, SHLD3, SHMT1, SHMT2, SHOC2, SHOX2, SHPK, SHROOM1, SHTN1, SIAE, SIAH1,
SIAH2, SIDT1, SIDT2, SIGIRR, SIGMAR1, SIK2, SIK3, SIKE1, SIL1, SIN3B, SINHCAF, SIPA1, SIPA1L1, SIPA1L3, SIRAL1, SIRAL2, SIRPA, SIRT1, SIRT2, SIRT3, SIRT5, SIRT6, SIRT7, SIT1, SIVA1,
SIX4, SIX5, SKA1, SKA3, SKAP2, SKI, SKIC2, SKIC3, SKIC8, SKIDA1, SKIL, SKOR1-AS1, SKP1, SKP2, SLAIN1, SLAIN2, SLBP, SLC10A3, SLC10A7, SLC11A1, SLC11A2, SLC12A2, SLC12A2-DT, SLC12A4, SLC12A7,
SLC12A9, SLC12A9-AS1, SLC13A5, SLC15A4, SLC16A1, SLC16A13, SLC16A14, SLC16A3, SLC16A4, SLC16A5, SLC16A6, SLC16A7, SLC16A9, SLC17A3, SLC17A9, SLC18B1, SLC19A1, SLC19A2, SLC1A4, SLC1A5, SLC1A7, SLC20A1, SLC20A2, SLC22A11, SLC22A12,
SLC22A17, SLC22A23, SLC22A3, SLC22A31, SLC22A4, SLC22A5, SLC22A6, SLC22A7, SLC23A1, SLC23A2, SLC24A1, SLC25A1, SLC25A10, SLC25A11, SLC25A12, SLC25A13, SLC25A15, SLC25A16, SLC25A20, SLC25A21, SLC25A22, SLC25A23, SLC25A24, SLC25A25, SLC25A26,
SLC25A28, SLC25A29, SLC25A3, SLC25A32, SLC25A34, SLC25A35, SLC25A36, SLC25A37, SLC25A39, SLC25A4, SLC25A40, SLC25A42, SLC25A43, SLC25A45, SLC25A46, SLC25A47, SLC25A48, SLC25A5, SLC25A5-AS1, SLC25A51, SLC25A6, SLC26A1, SLC26A10P, SLC26A11, SLC26A4,
SLC26A6, SLC27A1, SLC27A2, SLC27A3, SLC27A4, SLC27A5, SLC29A1, SLC29A3, SLC29A4, SLC2A1, SLC2A1-DT, SLC2A10, SLC2A11, SLC2A3, SLC2A4, SLC2A4RG, SLC2A6, SLC2A8, SLC2A9, SLC2A9-AS1, SLC30A1, SLC30A10, SLC30A2, SLC30A5, SLC30A6,
SLC30A6-DT, SLC30A7, SLC31A2, SLC33A1, SLC33A2, SLC34A1, SLC34A3, SLC35A2, SLC35A3, SLC35A5, SLC35B1, SLC35B2, SLC35B3, SLC35B4, SLC35C1, SLC35D1, SLC35D2, SLC35E1, SLC35E4, SLC35F2, SLC35F5, SLC35F6, SLC35G1, SLC35G2, SLC35H1,
SLC36A1, SLC36A4, SLC37A3, SLC37A4, SLC38A1, SLC38A10, SLC38A12, SLC38A2, SLC38A2-AS1, SLC38A4-AS1, SLC38A5, SLC38A6, SLC38A7, SLC38A9, SLC39A1, SLC39A10, SLC39A11, SLC39A13, SLC39A13-AS1, SLC39A14, SLC39A3, SLC39A4, SLC39A5, SLC39A6, SLC39A7,
SLC39A8, SLC39A9, SLC3A2, SLC40A1, SLC41A1, SLC41A2, SLC41A3, SLC41A3-AS1, SLC43A1, SLC43A2, SLC43A3, SLC44A1, SLC44A2, SLC44A3, SLC44A3-AS1, SLC44A4, SLC45A1, SLC45A3, SLC45A4, SLC46A1, SLC47A1, SLC47A2, SLC48A1, SLC4A11, SLC4A1AP,
SLC4A2, SLC4A3, SLC4A5, SLC4A7, SLC4A8, SLC50A1, SLC51A, SLC52A1, SLC52A2, SLC5A1, SLC5A10, SLC5A11, SLC5A2, SLC5A3, SLC5A4-AS1, SLC5A6, SLC5A9, SLC60A1, SLC60A2, SLC60A2-DT, SLC61A1, SLC66A1, SLC66A1LP, SLC66A2, SLC66A3,
SLC67A1, SLC67A1-AS, SLC67A2, SLC6A12, SLC6A13, SLC6A19, SLC6A4, SLC6A6, SLC6A8, SLC6A9, SLC71A3P, SLC75A1, SLC7A1, SLC7A5, SLC7A5P1, SLC7A6, SLC7A6OS, SLC7A7, SLC7A9, SLC8A2, SLC8B1, SLC9A1, SLC9A2, SLC9A3-OT1, SLC9A5,
SLC9A6, SLC9A7, SLC9A8, SLC9B1, SLC9B2, SLC9D1, SLCO2B1, SLCO3A1, SLCO4A1, SLCO4A1-AS1, SLCO4C1, SLCO5A1, SLFN5, SLFNL1, SLIRP, SLIRP-OT1, SLIT1, SLK, SLMAP, SLTM, SLU7, SLURP1, SLX4, SLX4IP, SLX9,
SMAD1, SMAD2, SMAD3, SMAD3-AS1, SMAD4, SMAD5, SMAD6, SMAD7, SMAGP, SMAP1, SMAP2, SMARCA1, SMARCA2, SMARCA4, SMARCAD1, SMARCAD1-DT, SMARCAL1, SMARCC1, SMARCC2, SMARCD2, SMARCD3, SMARCE1, SMC1A, SMC1B, SMC2,
SMC3, SMC5, SMC6, SMCHD1, SMCO4, SMCR8, SMDT1, SMG1, SMG1P1, SMG1P3, SMG1P5, SMG5, SMG6, SMG7, SMG7-AS1, SMG8, SMG9, SMIM1, SMIM10L1, SMIM12, SMIM13, SMIM14, SMIM14-DT, SMIM15, SMIM19,
SMIM2-AS1, SMIM20, SMIM24, SMIM26, SMIM29, SMIM32, SMIM5, SMIM7, SMNDC1, SMOC1, SMOX, SMPD1, SMPD2, SMPD3, SMPD4, SMPD4BP, SMPD4P1, SMS, SMTN, SMU1, SMURF1, SMURF2, SMYD2, SMYD3, SMYD4,
SNAI1, SNAI3, SNAI3-AS1, SNAP23, SNAP25-AS1, SNAP29, SNAP47, SNAPC2, SNAPC3, SNAPC4, SNAPC5, SNAPIN, SND1, SNED1, SNF8, SNHG1, SNHG11, SNHG12, SNHG15, SNHG16, SNHG17, SNHG19, SNHG20, SNHG21, SNHG25,
SNHG26, SNHG29, SNHG3, SNHG31, SNHG32, SNHG33, SNHG4, SNHG5, SNHG7, SNHG8, SNN, SNORA13, SNORA14B, SNORA16A, SNORA17A, SNORA17B, SNORA21, SNORA24, SNORA24B, SNORA26, SNORA33, SNORA3A, SNORA4, SNORA44, SNORA48,
SNORA50C, SNORA57, SNORA6, SNORA63, SNORA63B, SNORA64, SNORA70, SNORA71D, SNORA71E, SNORA72, SNORA73A, SNORA73B, SNORA77B, SNORA78, SNORA7A, SNORA80B, SNORA81, SNORC, SNORD100, SNORD101, SNORD102, SNORD104, SNORD118, SNORD12, SNORD12B,
SNORD12C, SNORD13, SNORD13P3, SNORD14D, SNORD14E, SNORD15A, SNORD16, SNORD18A, SNORD18B, SNORD18C, SNORD1C, SNORD2, SNORD22, SNORD24, SNORD25, SNORD26, SNORD27, SNORD32A, SNORD35A, SNORD35B, SNORD36A, SNORD36C, SNORD37, SNORD42B, SNORD43,
SNORD45B, SNORD45C, SNORD46, SNORD48, SNORD49A, SNORD4A, SNORD50B, SNORD52, SNORD54, SNORD55, SNORD56, SNORD57, SNORD58A, SNORD58B, SNORD59A, SNORD60, SNORD65, SNORD83A, SNORD84, SNORD86, SNORD95, SNORD99, SNRK, SNRNP200, SNRNP25,
SNRNP27, SNRNP35, SNRNP40, SNRNP70, SNRPA, SNRPA1, SNRPA1-DT, SNRPB, SNRPB2, SNRPC, SNRPD1, SNRPD2, SNRPD3, SNRPE, SNRPF, SNRPF-DT, SNRPG, SNTA1, SNTB1, SNTB2, SNU13, SNUPN, SNX1, SNX10, SNX10-AS1,
SNX11, SNX12, SNX13, SNX14, SNX15, SNX16, SNX17, SNX19, SNX2, SNX21, SNX22, SNX24, SNX25, SNX3, SNX30, SNX30-DT, SNX33, SNX5, SNX6, SNX7, SNX8, SNX9, SOAT1, SOAT2, SOBP,
SOCS1, SOCS2, SOCS2-AS1, SOCS3, SOCS4, SOCS5, SOCS5P1, SOCS7, SOD1, SOD2, SON, SORBS1, SORBS2, SORBS3, SORD, SORD2P, SORL1, SORT1, SOS1, SOS2, SOWAHD, SOX10, SOX12, SOX13, SOX18,
SOX2-OT, SOX6, SOX8, SOX9, SOX9-AS1, SP1, SP100, SP140L, SP3, SP4, SP5, SP6, SPA17, SPACA5, SPAG1, SPAG16, SPAG4, SPAG5, SPAG7, SPAG8, SPAG9, SPAST, SPATA1, SPATA13, SPATA17,
SPATA2, SPATA20, SPATA2L, SPATA33, SPATA6L, SPATA7, SPATC1L, SPATS2, SPATS2L, SPC24, SPC25, SPCS1, SPCS2, SPDL1, SPDYC, SPECC1, SPECC1-DT, SPEF1, SPEF2, SPEG, SPEN, SPESP1, SPG11, SPG21, SPHK1,
SPHK2, SPICE1, SPIN2B, SPIN3, SPIN4, SPINDOC, SPINK4, SPINT1, SPINT1-AS1, SPINT2, SPIRE1, SPIRE2, SPMIP4, SPMIP8, SPNS1, SPNS2, SPNS3, SPOCD1, SPOCK2, SPON2, SPOP, SPOPL, SPOUT1, SPP1, SPPL2A,
SPPL2B, SPPL3, SPR, SPRED1, SPRED2, SPRTN, SPRY1, SPRY2, SPRY4, SPRYD3, SPRYD4, SPRYD7, SPSB1, SPSB3, SPTAN1, SPTB, SPTBN1, SPTBN4, SPTLC1, SPTLC1P1, SPTSSB, SPTY2D1, SPX, SQOR, SQSTM1,
SRA1, SRBD1, SRC, SRCAP, SRCIN1, SRD5A1, SRD5A3, SRD5A3-AS1, SREBF1, SREBF2, SREK1, SREK1IP1, SRF, SRFBP1, SRGAP1, SRGAP2, SRGAP3, SRGN, SRI, SRM, SRMS, SRP14, SRP14-DT, SRP19, SRP54,
SRP72, SRP9, SRPK1, SRPK2, SRPK3, SRPRA, SRPRB, SRR, SRRD, SRRM1, SRRM2, SRRM2-AS1, SRRM3, SRRT, SRSF1, SRSF10, SRSF11, SRSF2, SRSF3, SRSF4, SRSF5, SRSF6, SRSF7, SRSF8, SRSF9,
SRXN1, SS18, SS18L1, SS18L2, SSB, SSBP1, SSBP2, SSBP3, SSBP4, SSC4D, SSH2, SSH3, SSNA1, SSPOP, SSR1, SSR3, SSR4P1, SSTR3, SSTR5, SSTR5-AS1, SSU72, SSU72-AS1, SSUH2, SSX2IP, ST13,
ST14, ST20, ST20-MTHFS, ST3GAL1, ST3GAL2, ST3GAL3, ST3GAL4, ST3GAL5, ST3GAL6, ST6GAL1, ST6GALNAC2, ST6GALNAC3, ST6GALNAC6, ST7L, ST8SIA6, STAB1, STAG1, STAG1-DT, STAG2, STAG3, STAG3L3, STAG3L4, STAG3L5P, STAM2, STAMBP,
STAP2, STAR, STARD10, STARD3, STARD4, STARD6, STARD7, STARD8, STARD9, STAT1, STAT2, STAT3, STAT4-AS1, STAT5A, STAT5B, STAT6, STAU1, STC2, STEAP1, STEAP2, STEAP2-AS1, STEAP3, STIL, STIM1, STIM1-AS1,
STIM2, STIM2-AS1, STING1, STK10, STK11, STK11IP, STK16, STK17B, STK24, STK25, STK26, STK32B, STK32C, STK35, STK36, STK38, STK4, STK4-DT, STK40, STKLD1, STMN1, STMN3, STMP1, STN1, STOM,
STOML1, STOML2, STON1, STON2, STOX1, STPG1, STPG3, STRA6, STRADB, STRAP, STRBP, STRIP1, STRN, STRN3, STRN4, STT3A, STT3A-AS1, STT3B, STUB1, STUB1-DT, STX10, STX16, STX16-NPEPL1, STX18, STX18-AS1,
STX1A, STX1B, STX3, STX5-DT, STX7, STX8, STXBP1, STXBP3, STXBP4, STXBP5, STXBP5-AS1, STXBP5L, STXBP6, STYXL1, SUB1, SUCLA2, SUCLA2-AS1, SUCLG1, SUCLG2, SUCLG2-DT, SUCO, SUDS3, SUGCT, SUGP2, SUGT1,
SUGT1-DT, SUGT1P3, SUGT1P4-STRA6LP, SUGT1P4-STRA6LP-CCDC180, SULF2, SULT1A1, SULT1A2, SULT1E1, SULT2B1, SULT6B1, SUMF2, SUMO1, SUMO2, SUMO3, SUN1, SUN2, SUOX, SUPT16H, SUPT20H, SUPT3H, SUPT4H1, SUPT5H, SUPT7L, SUPV3L1, SURF4,
SURF6, SUSD2, SUSD3, SUSD6, SUV39H2, SVBP, SVIL, SVIL-AS1, SVIP, SVOP, SWSAP1, SYBU, SYCE1L, SYCE2, SYCE3, SYCP2, SYDE1, SYDE2, SYF2, SYK, SYMPK, SYN1, SYN3, SYNC, SYNCRIP,
SYNE1, SYNE3-AS1, SYNGAP1, SYNGR1, SYNGR2, SYNGR3, SYNGR4, SYNJ1, SYNJ2, SYNM, SYNPO, SYNRG, SYP, SYPL1, SYS1, SYS1-DBNDD2, SYT12, SYT17, SYT3, SYT5, SYT7, SYT8, SYT9-AS1, SYTL1, SYVN1,
SZRD1, SZT2, TAB1, TAB2, TACC1, TACC2, TACC3, TACO1, TACR1, TACR2, TADA1, TADA2A, TADA3, TAF10, TAF11, TAF13, TAF15, TAF1B, TAF1C, TAF1D, TAF2, TAF4, TAF4B, TAF5L, TAF6L,
TAF7, TAF8, TAF9, TAF9B, TAFA2, TAFA5, TAFAZZIN, TAGAP-AS1, TAGLN2, TALDO1, TAMALIN, TAMM41, TANAR, TANC1, TANGO2, TANGO6, TANK, TAOK1, TAOK2, TAOK3, TAP1, TAP2, TAPBP, TAPBPL, TAPT1,
TARBP1, TARBP2, TARDBP, TARS1, TARS3, TAS1R1, TAS1R3, TASOR, TASOR2, TASP1, TATDN1, TATDN2, TATDN3, TAX1BP1-AS1, TAX1BP3, TBC1D1, TBC1D10A, TBC1D10B, TBC1D10C, TBC1D13, TBC1D14, TBC1D15, TBC1D16, TBC1D17, TBC1D19,
TBC1D2, TBC1D22A, TBC1D22B, TBC1D23, TBC1D24, TBC1D2B, TBC1D30, TBC1D31, TBC1D32, TBC1D4, TBC1D8, TBC1D8-AS1, TBC1D9, TBC1D9B, TBCA, TBCB, TBCCD1, TBCD, TBCK, TBK1, TBKBP1, TBL1X, TBL1XR1, TBL1Y, TBL2,
TBL3, TBP, TBPL1, TBX1, TBX10, TBX2, TBX21, TBX3, TBX4, TBXA2R, TBXAS1, TCAF1, TCAIM, TCAM1P, TCAP, TCEA1, TCEA2, TCEA3, TCEANC, TCF12, TCF19, TCF23, TCF25, TCF3, TCF7,
TCF7L2, TCFL5, TCHP, TCIRG1, TCOF1, TCP1, TCP11L1, TCP11L2, TCTA, TCTN1, TCTN2, TCTN3, TDG, TDP1, TDP2, TDRD1, TDRD15, TDRD3, TDRD7, TDRKH, TDRKH-AS1, TEAD1, TEAD2, TEAD3, TEAD4,
TECPR1, TECPR2, TECR, TEDC1, TEDC2, TEF, TEFM, TEKT1, Telomerase-vert, TEN1, TEN1-CDK3, TENM3, TENT2, TENT4A, TENT4B, TENT5A, TENT5B, TENT5C-DT, TEP1, TEPSIN, TERC, TERF1, TERF2, TES, TESC,
TESK2, TESMIN, TET1, TET2, TET3, TEX10, TEX14, TEX19, TEX2, TEX22, TEX26-AS2, TEX261, TEX264, TEX30, TEX48, TEX9, TF, TFAM, TFAP2A, TFAP2E, TFAP2E-AS1, TFAP4, TFB2M, TFDP1, TFEB,
TFF2, TFF3, TFIP11, TFIP11-DT, TFPI, TFR2, TFRC, TGDS, TGFA, TGFB1, TGFBI, TGFBR1, TGFBR2, TGFBR3, TGFBR3L, TGFBRAP1, TGIF1, TGIF2, TGIF2-RAB5IF, TGM1, TGM2, TGOLN2, TGS1, THADA, THAP1,
THAP12, THAP2, THAP3, THAP4, THAP5, THAP6, THAP7, THAP7-AS1, THAP8, THAP9, THAP9-AS1, THBS1, THBS3, THBS4, THEM4, THEM6, THEMIS2, THOC1, THOC2, THOC5, THOC6, THOP1, THPO, THRA, THRB,
THTPA, THUMPD1, THUMPD2, THUMPD3, THUMPD3-AS1, THYN1, TIA1, TIAL1, TICAM1, TICRR, TIE1, TIFA, TIGD1, TIGD4, TIGD5, TIGD6, TIGD7, TIMCC, TIMELESS, TIMM10, TIMM10B, TIMM13, TIMM17A, TIMM17B, TIMM22,
TIMM23, TIMM23B, TIMM29, TIMM44, TIMM50, TIMM8B, TIMM9, TIMMDC1, TIMP1, TIMP2, TIMP3, TINAGL1, TINF2, TIPARP, TIPE1, TIPIN, TIPRL, TIRAP, TJAP1, TJP1, TJP2, TJP3, TK1, TK2, TKT,
TLCD1, TLCD2, TLCD3A, TLCD3B, TLDC2, TLE1, TLE3, TLE5, TLE6, TLK1, TLK2, TLL2, TLN1, TLN2, TLNRD1, TLR9, TLX2, TM2D1, TM2D2, TM2D3, TM4SF19, TM4SF19-AS1, TM4SF5, TM6SF1, TM7SF2,
TM7SF3, TM9SF1, TM9SF4, TMA16, TMA7, TMBIM1, TMBIM4, TMBIM6, TMC4, TMC5-AS1, TMC6, TMC7, TMC8, TMCO1, TMCO4, TMCO6, TMED1, TMED10, TMED2, TMED3, TMED4, TMED7, TMED7-TICAM2, TMED8, TMED9,
TMEM101, TMEM105, TMEM106A, TMEM106C, TMEM107, TMEM109-DT, TMEM11, TMEM11-DT, TMEM116, TMEM117, TMEM120A, TMEM120B, TMEM121, TMEM123, TMEM123-DT, TMEM126A, TMEM126B, TMEM127, TMEM128, TMEM129, TMEM131, TMEM131L, TMEM132A, TMEM132B, TMEM132E,
TMEM134, TMEM135, TMEM138, TMEM140, TMEM141, TMEM144, TMEM145, TMEM147, TMEM147-AS1, TMEM14A, TMEM14B, TMEM14B-DT, TMEM14C, TMEM150A, TMEM150B, TMEM150C, TMEM160, TMEM161A, TMEM161B, TMEM161B-DT, TMEM164, TMEM165, TMEM167A, TMEM167B, TMEM167B-DT,
TMEM169, TMEM17, TMEM170A, TMEM170B, TMEM175, TMEM177, TMEM179B, TMEM18, TMEM18-DT, TMEM181, TMEM182, TMEM183A, TMEM184A, TMEM184B-AS1, TMEM184C, TMEM185B, TMEM186, TMEM187, TMEM192, TMEM198, TMEM198B, TMEM200A, TMEM200B, TMEM201, TMEM203,
TMEM208, TMEM209, TMEM210, TMEM214, TMEM216, TMEM217, TMEM219, TMEM220-AS1, TMEM221, TMEM222, TMEM229B, TMEM230, TMEM231, TMEM232, TMEM234, TMEM237, TMEM239, TMEM242, TMEM248, TMEM25, TMEM250, TMEM254, TMEM256, TMEM259, TMEM260,
TMEM263, TMEM263-DT, TMEM266, TMEM267, TMEM278, TMEM30A-DT, TMEM33, TMEM35B, TMEM37, TMEM38A, TMEM39A, TMEM39B, TMEM40, TMEM41A, TMEM41B, TMEM42, TMEM43, TMEM44, TMEM45A, TMEM45B, TMEM50A, TMEM50B, TMEM51, TMEM52, TMEM53,
TMEM54, TMEM59L, TMEM60, TMEM63A, TMEM63B, TMEM64, TMEM65, TMEM68, TMEM69, TMEM70, TMEM72, TMEM72-AS1, TMEM74B, TMEM79, TMEM80, TMEM82, TMEM86B, TMEM87A, TMEM87B, TMEM89, TMEM9, TMEM91, TMEM94, TMEM97, TMEM97P1,
TMEM9B, TMF1, TMPO, TMPO-AS1, TMPOP2, TMPPE, TMPRSS3, TMPRSS6, TMPRSS9, TMSB10, TMSB4X, TMT1A, TMT1B, TMTC1, TMTC2, TMTC3, TMUB1, TMUB2, TMX1, TMX2, TMX2-CTNND1, TMX4, TNFAIP3, TNFAIP8, TNFRSF10A,
TNFRSF10A-DT, TNFRSF10B, TNFRSF10C, TNFRSF10D, TNFRSF11A, TNFRSF12A, TNFRSF14, TNFRSF18, TNFRSF19, TNFRSF21, TNFRSF25, TNFRSF4, TNFRSF6B, TNFRSF8, TNFSF12, TNFSF12-TNFSF13, TNFSF13, TNFSF13B, TNFSF14, TNIP1, TNIP2, TNK1, TNK2, TNKS, TNKS2,
TNKS2-DT, TNNC1, TNNC2, TNNI2, TNNT3, TNPO1, TNPO2, TNPO3, TNRC18, TNRC6A, TNRC6B, TNRC6C, TNRC6C-AS1, TNS1, TNS2, TNS2-AS1, TNS3, TNS4, TNXB, TOB1, TOB1-AS1, TOB2, TOE1, TOGARAM1, TOLLIP,
TOM1L1, TOM1L2, TOMM20, TOMM20L, TOMM22, TOMM34, TOMM5, TOMM6, TOMM70, TONSL, TOP1, TOP1MT, TOP2A, TOP2B, TOP3A, TOP3B, TOP6BL, TOPBP1, TOR1A, TOR1AIP1, TOR1AIP2, TOR1B, TOR2A, TOR4A, TOX3,
TOX4, TP53, TP53BP2, TP53I11, TP53I13, TP53I3, TP53INP1, TP53RK, TP53TG1, TP53TG5, TP73, TPCN1, TPD52, TPD52L1, TPD52L2, TPGS1, TPGS2, TPI1, TPI1P2, TPK1, TPM1, TPM3, TPM4, TPMT, TPP1,
TPR, TPRA1, TPRKB, TPRN, TPSG1, TPSP2, TPST1, TPT1, TPTEP1, TPX2, TRA2A, TRA2B, TRABD, TRABD-AS1, TRABD2B, TRADD, TRAF2, TRAF3, TRAF3IP2-AS1, TRAF4, TRAF6, TRAF7, TRAFD1, TRAIP, TRAK1,
TRAK2, TRAM1, TRAM2, TRAM2-AS1, TRAP1, TRAPPC1, TRAPPC10, TRAPPC11, TRAPPC12, TRAPPC13, TRAPPC14, TRAPPC2, TRAPPC2B, TRAPPC2L, TRAPPC3, TRAPPC4, TRAPPC5, TRAPPC6A, TRAPPC6B, TRAPPC8, TRAPPC9, TRAV20, TRCR1, TRDMT1, TREH,
TREX1, TREX2, TRG-AS1, TRIAP1, TRIB1, TRIB2, TRIB3, TRIM11, TRIM13, TRIM14, TRIM15, TRIM17, TRIM2, TRIM23, TRIM24, TRIM25, TRIM26, TRIM27, TRIM28, TRIM29, TRIM3, TRIM33, TRIM35, TRIM36, TRIM37,
TRIM39, TRIM4, TRIM41, TRIM47, TRIM52, TRIM56, TRIM59, TRIM59-IFT80, TRIM65, TRIM67, TRIM69, TRIM71, TRIM8, TRIM80P, TRIM9, TRIO, TRIOBP, TRIP10, TRIP11, TRIP12, TRIP13, TRIP4, TRIP6, TRIQK, TRIR,
TRIT1, TRMO, TRMT1, TRMT10C, TRMT11, TRMT112, TRMT13, TRMT2A, TRMT44, TRMT5, TRMT6, TRMT61A, TRMT61B, TRMU, TRNAU1AP, TRNT1, TROAP, TRPC1, TRPC4AP, TRPM1, TRPT1, TRPV2, TRPV3, TRRAP, TRUB1,
TRUB2, TSC1, TSC2, TSC22D1, TSC22D2, TSC22D3, TSC22D4, TSEN15, TSEN2, TSEN34, TSEN54, TSFM, TSG101, TSGA10, TSHZ2, TSKU, TSKU-AS1, TSLIG1, TSLIG3B, TSLIG3C, TSN, TSNARE1, TSNAXIP1, TSPAN1, TSPAN10,
TSPAN12, TSPAN14, TSPAN15, TSPAN16, TSPAN17, TSPAN3, TSPAN31, TSPAN32, TSPAN4, TSPAN5, TSPAN9, TSPEAR, TSPEAR-AS1, TSPO, TSPOAP1, TSPOAP1-AS1, TSR1, TSSK3, TSSK5P, TSSK6, TST, TSTD3, TTBK1, TTBK2, TTC12,
TTC12-DT, TTC13, TTC16, TTC19, TTC21A, TTC21B, TTC22, TTC23, TTC23L, TTC23L-AS1, TTC24, TTC27, TTC28, TTC3, TTC31, TTC32, TTC33, TTC34, TTC36-AS1, TTC38, TTC39A, TTC39A-AS1, TTC39B, TTC4, TTC41P,
TTC6, TTC7A, TTC7B, TTC8, TTC9B, TTC9C, TTF2, TTI1, TTI2, TTL, TTLL1, TTLL10, TTLL11, TTLL12, TTLL13, TTLL3, TTLL4, TTLL9, TTPA, TTPAL, TTYH1, TTYH3, TUBA1B, TUBA1C, TUBA3FP,
TUBA4A, TUBA8, TUBB, TUBB2A, TUBB2B, TUBB2BP1, TUBB3, TUBB4B, TUBD1, TUBE1, TUBG1, TUBG2, TUBGCP2, TUBGCP3, TUBGCP5, TUBGCP6, TUFM, TULP3, TULP4, TUSC2, TUSC3, TUT4, TUT7, TVP23B, TVP23C,
TVP23C-CDRT4, TWF2, TWF2-DT, TWNK, TWSG1-DT, TXLNA, TXLNG, TXLNGY, TXN2, TXNDC11, TXNDC12, TXNDC15, TXNDC16, TXNDC17, TXNDC5, TXNDC9, TXNIP, TXNL1, TXNL4A, TXNL4B, TXNRD1, TXNRD2, TXNRD3, TYK2, TYMS,
TYRO3, TYSND1, TYW1, TYW1B, TYW5, TZMP1, U2AF1L4, U2AF2, U2SURP, U2SURP-AS1, U47924.2, U62317.1, U73169.1, U91324.1, UACA, UAP1, UAP1L1, UBA1, UBA2, UBA5, UBA7, UBAC1, UBAC2, UBAC2-AS1, UBALD1,
UBAP1, UBAP2, UBAP2L, UBASH3B, UBB, UBC, UBE2A, UBE2B, UBE2C, UBE2D1, UBE2D2, UBE2D3, UBE2D4, UBE2E1, UBE2E3, UBE2F, UBE2F-SCLY, UBE2G1, UBE2G2, UBE2H, UBE2I, UBE2J1, UBE2J2, UBE2K, UBE2L5,
UBE2L6, UBE2M, UBE2N, UBE2Q1, UBE2Q2, UBE2Q2P1, UBE2QL1, UBE2R2, UBE2S, UBE2V1, UBE2W, UBE2Z, UBE3A, UBE3B, UBE3C, UBE3D, UBE4A, UBE4B, UBFD1, UBIAD1, UBL7, UBL7-DT, UBLCP1, UBN1, UBN2,
UBOX5, UBP1, UBQLN2, UBQLN4, UBR1, UBR2, UBR4, UBR7, UBTD1, UBTF, UBXN1, UBXN2A, UBXN2B, UBXN4, UBXN6, UBXN7, UBXN8, UCHL3, UCHL5, UCK1, UCKL1, UCKL1-AS1, UCN2, UCP2, UEVLD,
UFD1, UFL1, UFM1, UFSP1, UFSP2, UGCG, UGDH, UGDH-AS1, UGGT1, UGGT2, UGP2, UGT1A1, UGT8, UHMK1, UHRF1, UHRF2, UICLM, UIMC1, ULK1, ULK3, ULK4, UMAD1, UMPS, UNC119, UNC13A,
UNC13B, UNC13D, UNC45A, UNC50, UNC5A, UNC5CL, UNC93A, UNC93B1, UNG, UNK, UNKL, UNKL-AS1, UPB1, UPF1, UPF3A, UPF3B, UPK2, UPK3A, UPP1, UPP2, UQCC1, UQCC2, UQCC3, UQCC4, UQCC5,
UQCC6, UQCR11, UQCRC1, UQCRC2, UQCRFS1-DT, UQCRH, UQCRQ, URAHP, URB1, URGCP, URM1, UROC1, UROD, UROS, USB1, USE1, USF1, USF2, USH1G, USHBP1, USP1, USP10, USP11, USP12, USP13,
USP14, USP15, USP19, USP2, USP2-AS1, USP20, USP21, USP22, USP24, USP25, USP28, USP3, USP3-AS1, USP30, USP31, USP32, USP34, USP34-DT, USP35, USP36, USP37, USP38, USP38-DT, USP39, USP4,
USP40, USP42, USP43, USP45, USP46, USP47, USP48, USP49, USP53, USP54, USP6NL, USP7, USP8, USP9X, USPL1, UTP11, UTP14A, UTP15, UTP18, UTP20, UTP23, UTP25, UTP3, UTP4, UTP6,
UTRN, UTS2B, UVRAG, UVSSA, UXS1, UXT-AS1, VAC14, VAMP1, VAMP2, VAMP3, VAMP4, VAMP5, VAMP7, VAMP8, VANGL1, VANGL2, VAPA, VAPB, VARS1, VARS2, VASN, VASP, VAV1, VAV2, VAX2,
VCF1, VCF2, VCL, VCP, VCPKMT, VDAC1, VDAC2, VDAC3, VDR, VEGFA, VEGFB, VEPH1, VESTAR, VEZF1, VEZT, VGF, VGLL2, VGLL4, VHL, VIL1, VILL, VIM, VIM-AS1, VIPAS39, VIPR1,
VIRMA, VIRMA-DT, VKORC1, VLDLR, VLDLR-AS1, VMA12, VMA21, VMA22, VMP1, VOPP1, VPS11, VPS13A, VPS13B, VPS13B-DT, VPS16, VPS18, VPS25, VPS26B, VPS26C, VPS28, VPS29, VPS33A, VPS35, VPS35L, VPS36,
VPS37A, VPS37B, VPS37C, VPS37D, VPS39, VPS45, VPS4A, VPS4B, VPS51, VPS52, VPS53, VPS54, VPS72, VPS8, VPS9D1, VPS9D1-AS1, VRK1, VRK3, VRTN, VSIG10, VSIG10L, VSIG2, VSIR, VSNL1, VSTM2L,
VTA1, VTI1A, VTI1B, VTN, VWA1, VWA2, VWA5B1, VWA5B2, VWA7, VWA8, VWA8-AS1, VWCE, VWDE, WAC, WAPL, WAPL-DT, WARS1, WARS2, WARS2-AS1, WAS, WASF1, WASF2, WASHC2A, WASHC2C, WASHC2FP,
WASHC3, WASHC4, WASHC5, WASL, WASL-DT, WBP1, WBP2, WBP4, WDCP, WDFY1, WDFY2, WDFY3, WDFY3-AS2, WDHD1, WDPCP, WDR1, WDR11, WDR11-DT, WDR12, WDR13, WDR18, WDR20, WDR24, WDR25, WDR26,
WDR27, WDR31, WDR33, WDR35, WDR35-DT, WDR36, WDR37, WDR38, WDR4, WDR41, WDR43, WDR45, WDR45B, WDR46, WDR47, WDR48, WDR5, WDR53, WDR54, WDR55, WDR59, WDR6, WDR62, WDR7, WDR70,
WDR73, WDR74, WDR75, WDR76, WDR77, WDR81, WDR82, WDR83, WDR83OS, WDR87, WDR89, WDR90, WDR91, WDR93, WDR97, WDSUB1, WDTC1, WEE1, WEE2-AS1, WFDC2, WFDC3, WFIKKN1, WHR1, WHRN, WHSC1L2P,
WIZ, WNK4, WNT1, WNT10A, WNT2B, WNT3, WNT5B, WNT6, WRAP53, WRAP73, WRNIP1, WSB1, WSB2, WSCD2, WT1, WT1-AS, WTAP, WWC1, WWC2, WWC2-AS2, WWC3, WWOX, WWP1-AS1, WWP2, WWTR1,
WWTR1-AS1, XAB2, XAF1, XBP1, XIAP, XNDC1N, XPC, XPNPEP2, XPNPEP3, XPO1, XPO6, XPO7, XPOTP1, XRCC4, XRCC5, XRCC6, XRN1, XRN2, XRRA1, XTBD1, XXYLT1, XYLB, XYLT2, YAE1, YAE1-DT,
YAF2, YAP1, YAP1-DT, YARS1, YARS2, YBEY, YBX1, YBX2, YBX3, YDJC, YEATS2, YIF1A, YIF1B, YIPF1, YIPF2, YIPF3, YIPF5, YIPF6, YIPF7, YJEFN3, YJU2, YJU2B, YKT6, YLPM1, YME1L1,
YOD1, YPEL1, YPEL3, YPEL3-DT, YPEL4, YPEL5, YRDC, YTHDC1, YTHDC2, YTHDF2, YTHDF3, YWHAE, YWHAH, YWHAQ, YWHAZ, YY1AP1, Y_RNA, Z92544.2, Z93241.1, Z93930.2, Z94721.1, Z95114.4, Z97205.1, Z97653.1, Z98752.4,
Z99572.1, ZAP70, ZAR1, ZAR1L, ZBED1, ZBED11, ZBED3, ZBED3-AS1, ZBED4, ZBED5, ZBED5-AS1, ZBED6, ZBED8, ZBED8L, ZBTB1, ZBTB11-AS1, ZBTB12, ZBTB14, ZBTB16, ZBTB17, ZBTB18, ZBTB20, ZBTB21, ZBTB24, ZBTB25,
ZBTB26, ZBTB3, ZBTB33, ZBTB34, ZBTB35, ZBTB37, ZBTB38, ZBTB4, ZBTB41, ZBTB42, ZBTB43, ZBTB44, ZBTB44-DT, ZBTB45, ZBTB46, ZBTB47, ZBTB48, ZBTB49, ZBTB5, ZBTB7A, ZBTB7B, ZBTB8A, ZBTB8B, ZBTB9, ZC2HC1C,
ZC3H10, ZC3H11A, ZC3H12A, ZC3H12D, ZC3H13, ZC3H14, ZC3H18, ZC3H3, ZC3H4, ZC3H6, ZC3H7A, ZC3H7B, ZC3HAV1, ZC3HC1, ZCCHC10, ZCCHC12, ZCCHC14, ZCCHC17, ZCCHC2, ZCCHC24, ZCCHC4, ZCCHC7, ZCCHC8, ZCCHC9, ZCRB1,
ZCWPW1, ZCWPW2, ZDHHC11, ZDHHC12, ZDHHC14, ZDHHC16, ZDHHC17, ZDHHC18, ZDHHC2, ZDHHC21, ZDHHC23, ZDHHC24, ZDHHC3, ZDHHC4, ZDHHC5, ZDHHC6, ZDHHC7, ZDHHC8, ZDHHC8BP, ZDHHC9, ZEB1, ZEB1-AS1, ZEB2, ZEB2-AS1, ZER1,
ZFAND1, ZFAND2A, ZFAND2A-DT, ZFAND2B, ZFAND3, ZFAND4, ZFAND5, ZFAND6, ZFAS1, ZFAT, ZFC3H1, ZFHX2, ZFHX3, ZFHX3-AS1, ZFP1, ZFP14, ZFP2, ZFP3-DT, ZFP30, ZFP36, ZFP36L1, ZFP36L2, ZFP37, ZFP41, ZFP62,
ZFP64, ZFP69B, ZFP82, ZFP90, ZFP91, ZFPL1, ZFPM1, ZFPM1-AS1, ZFPM2, ZFR, ZFR2, ZFTA, ZFTRAF1, ZFX, ZFX-AS1, ZFYVE16, ZFYVE21, ZFYVE27, ZFYVE28, ZFYVE9, ZGPAT, ZGRF1, ZHX1, ZHX1-C8orf76, ZHX2,
ZHX3, ZIC2, ZIM2, ZKSCAN1, ZKSCAN2, ZKSCAN3, ZKSCAN5, ZKSCAN7, ZKSCAN8, ZMAT3, ZMIZ1, ZMIZ1-AS1, ZMYM2, ZMYM4, ZMYM5, ZMYND12, ZMYND15, ZMYND19, ZMYND8, ZNF10, ZNF112, ZNF12, ZNF121, ZNF133, ZNF134,
ZNF138, ZNF140, ZNF142, ZNF143, ZNF143-AS1, ZNF146, ZNF148, ZNF169, ZNF174, ZNF18, ZNF180, ZNF181, ZNF182, ZNF184, ZNF185, ZNF189, ZNF195, ZNF200, ZNF202, ZNF205, ZNF207, ZNF211, ZNF212, ZNF213, ZNF213-AS1,
ZNF214, ZNF217, ZNF219, ZNF22-AS1, ZNF224, ZNF23, ZNF232, ZNF232-AS1, ZNF234, ZNF239, ZNF248, ZNF25, ZNF25-DT, ZNF250, ZNF252P, ZNF252P-AS1, ZNF253, ZNF256, ZNF26, ZNF260, ZNF263, ZNF266, ZNF267, ZNF268, ZNF271P,
ZNF274, ZNF276, ZNF277, ZNF280A, ZNF280B, ZNF280C, ZNF280D, ZNF282, ZNF286A, ZNF292, ZNF295-AS1, ZNF296, ZNF3, ZNF300, ZNF304, ZNF316, ZNF317, ZNF319, ZNF32, ZNF322, ZNF324, ZNF329, ZNF331, ZNF334, ZNF335,
ZNF337-AS1, ZNF33A, ZNF33B, ZNF34, ZNF341, ZNF343, ZNF345, ZNF346, ZNF354A, ZNF354B, ZNF362, ZNF367, ZNF37A, ZNF383, ZNF384, ZNF385A, ZNF391, ZNF394, ZNF395, ZNF396, ZNF397, ZNF398, ZNF407, ZNF407-AS1, ZNF408,
ZNF41, ZNF410, ZNF420, ZNF425, ZNF426, ZNF426-DT, ZNF428, ZNF429, ZNF436, ZNF436-AS1, ZNF441, ZNF442, ZNF443, ZNF444, ZNF446, ZNF451, ZNF460, ZNF460-AS1, ZNF461, ZNF467, ZNF473, ZNF48, ZNF483, ZNF485, ZNF487,
ZNF488, ZNF490, ZNF491, ZNF497, ZNF500, ZNF501, ZNF503, ZNF503-AS2, ZNF507, ZNF511, ZNF511-PRAP1, ZNF512, ZNF512B, ZNF514, ZNF516, ZNF516-AS1, ZNF516-DT, ZNF518A, ZNF518B, ZNF519, ZNF524, ZNF526, ZNF529, ZNF529-AS1, ZNF542P,
ZNF543, ZNF544, ZNF546, ZNF547, ZNF548, ZNF549, ZNF551, ZNF552, ZNF554, ZNF555, ZNF557, ZNF558, ZNF561, ZNF561-AS1, ZNF562, ZNF563, ZNF564, ZNF565, ZNF566, ZNF566-AS1, ZNF567, ZNF569, ZNF56P, ZNF57, ZNF570,
ZNF574, ZNF575, ZNF579, ZNF580, ZNF581, ZNF584, ZNF585B, ZNF587B, ZNF589, ZNF592, ZNF593, ZNF594, ZNF594-DT, ZNF596, ZNF598, ZNF599, ZNF600, ZNF606, ZNF606-AS1, ZNF607, ZNF608, ZNF609, ZNF614, ZNF615, ZNF616,
ZNF619, ZNF620, ZNF621, ZNF622, ZNF623, ZNF627, ZNF628, ZNF629, ZNF638, ZNF639, ZNF641, ZNF644, ZNF646, ZNF649, ZNF652, ZNF652-AS1, ZNF653, ZNF654, ZNF655, ZNF660, ZNF664, ZNF668, ZNF670, ZNF670-ZNF695, ZNF672,
ZNF674, ZNF674-AS1, ZNF675, ZNF687, ZNF687-AS1, ZNF688, ZNF689, ZNF691, ZNF691-DT, ZNF692, ZNF692-DT, ZNF695, ZNF696, ZNF697, ZNF7, ZNF70, ZNF706, ZNF708, ZNF710, ZNF714, ZNF721, ZNF74, ZNF740, ZNF746, ZNF747,
ZNF747-DT, ZNF75D, ZNF76, ZNF764, ZNF767P, ZNF768, ZNF77, ZNF770, ZNF771, ZNF774, ZNF775, ZNF775-AS1, ZNF778, ZNF778-DT, ZNF780A, ZNF781, ZNF782, ZNF784, ZNF785, ZNF786, ZNF787, ZNF790, ZNF791, ZNF792, ZNF799,
ZNF8, ZNF8-DT, ZNF8-ERVK3-1, ZNF800, ZNF804B, ZNF805, ZNF81, ZNF816, ZNF816-ZNF321P, ZNF821, ZNF827, ZNF830, ZNF833P, ZNF839, ZNF84, ZNF84-DT, ZNF843, ZNF844, ZNF853, ZNF860, ZNF862, ZNF865, ZNF875, ZNF878, ZNF888,
ZNF892, ZNF91, ZNF92, ZNFX1, ZNHIT1, ZNHIT2, ZNHIT3, ZNHIT6, ZNRD2, ZNRF1, ZNRF2, ZNRF3, ZNRF3-AS1, ZP1, ZPLD2P, ZPR1, ZRANB2, ZRANB2-DT, ZRANB3, ZSCAN12, ZSCAN16, ZSCAN16-AS1, ZSCAN2, ZSCAN20, ZSCAN21,
ZSCAN22, ZSCAN25, ZSCAN26, ZSCAN30, ZSCAN31, ZSCAN32, ZSCAN5A, ZSCAN5A-AS1, ZSCAN9, ZSWIM3, ZSWIM4, ZSWIM6, ZSWIM7, ZSWIM9, ZW10, ZWILCH, ZWINT, ZXDC, ZYG11A, ZYG11B, ZYX, ZZEF1, ZZZ3
